transcription preinitiation complex assembly
Homo sapiens, Gene Ontology annotations

The formation of a large multiprotein-DNA complex that self-assembles on gene promoter through the sequential recruitment of the general initiation factors that compose the preinitiation complex (PIC). The PIC engages the RNA polymerase on its DNA template strand and sparks polymerization of the first few RNA nucleotides.

Identifier: GO:0070897
Synonyms: DNA-dependent transcriptional preinitiation complex assembly; DNA-templated transcriptional preinitiation complex assembly
Parent terms: is a protein-DNA complex assembly; part of DNA-templated transcription initiation
Child terms with annotated genes: RNA polymerase I preinitiation complex assembly (11); RNA polymerase II preinitiation complex assembly (64); RNA polymerase III preinitiation complex assembly (1)
Aspect: biological process
Evidence codes: IEA electronic annotation

Genes annotated directly: involved in, IEA (4):
- NFKBIZ (NFKB inhibitor zeta)
- BRF2 (BRF2 general transcription factor IIIB subunit)
- GTF2B (general transcription factor IIB)
- BRF1 (BRF1 general transcription factor IIIB subunit)

Further genes annotated to more specific terms (74):
BAZ2A, BDP1, DR1, ESR1, GTF2A1, GTF2A2, GTF2E1, GTF2E2, LINC02218, MED1, MED10, MED11, MED14, MED15, MED16, MED17, MED18, MED19, MED20, MED21, MED22, MED23, MED24, MED25, MED26,
MED27, MED28, MED29, MED30, MED31, MED4, MED6, MED7, MED8, MED9, POLR1E, RRN3, SMARCA4, SMARCB1, TAF1, TAF10, TAF11, TAF11L10, TAF11L11, TAF11L12, TAF11L13, TAF11L14, TAF11L2, TAF11L3, TAF11L4,
TAF11L5, TAF11L6, TAF11L7, TAF11L8, TAF11L9, TAF12, TAF13, TAF1B, TAF1C, TAF1L, TAF2, TAF3, TAF4, TAF5, TAF6, TAF6L, TAF7, TAF7L, TAF8, TAF9, TBP, UBTF, UBTFL1, UBTFL6
